Organism: Homo sapiens
Source: miEAA, GO Annotations indirect mature

microRNAs (653):
hsa-let-7a-2-3p, hsa-let-7a-3p, hsa-let-7a-5p, hsa-let-7b-3p, hsa-let-7b-5p, hsa-let-7c-5p, hsa-let-7d-5p, hsa-let-7e-5p, hsa-let-7f-1-3p, hsa-let-7f-2-3p, hsa-let-7f-5p, hsa-let-7g-3p, hsa-let-7g-5p, hsa-let-7i-5p, hsa-miR-1-3p, hsa-miR-100-3p, hsa-miR-101-3p, hsa-miR-103a-3p, hsa-miR-105-5p, hsa-miR-106a-5p, hsa-miR-106b-5p, hsa-miR-107, hsa-miR-10a-5p, hsa-miR-1182, hsa-miR-1185-1-3p,
hsa-miR-1185-2-3p, hsa-miR-1203, hsa-miR-1208, hsa-miR-122-3p, hsa-miR-122-5p, hsa-miR-1224-3p, hsa-miR-1227-3p, hsa-miR-122b-5p, hsa-miR-1236-3p, hsa-miR-1237-3p, hsa-miR-1237-5p, hsa-miR-1238-3p, hsa-miR-1238-5p, hsa-miR-124-3p, hsa-miR-1244, hsa-miR-1248, hsa-miR-1250-3p, hsa-miR-1251-3p, hsa-miR-1255a, hsa-miR-1255b-5p, hsa-miR-125b-5p, hsa-miR-126-5p, hsa-miR-1260a, hsa-miR-1260b, hsa-miR-1266-3p,
hsa-miR-1266-5p, hsa-miR-1267, hsa-miR-1271-5p, hsa-miR-1273h-3p, hsa-miR-1282, hsa-miR-129-5p, hsa-miR-1290, hsa-miR-1291, hsa-miR-1299, hsa-miR-1304-3p, hsa-miR-1305, hsa-miR-1306-5p, hsa-miR-130a-3p, hsa-miR-130b-3p, hsa-miR-130b-5p, hsa-miR-132-3p, hsa-miR-1321, hsa-miR-134-5p, hsa-miR-1343-3p, hsa-miR-136-3p, hsa-miR-136-5p, hsa-miR-141-5p, hsa-miR-143-3p, hsa-miR-143-5p, hsa-miR-144-3p,
hsa-miR-145-5p, hsa-miR-146b-3p, hsa-miR-1470, hsa-miR-147a, hsa-miR-148a-3p, hsa-miR-148b-3p, hsa-miR-149-5p, hsa-miR-150-5p, hsa-miR-151a-5p, hsa-miR-151b, hsa-miR-152-3p, hsa-miR-153-5p, hsa-miR-1538, hsa-miR-155-5p, hsa-miR-1587, hsa-miR-15a-5p, hsa-miR-16-2-3p, hsa-miR-16-5p, hsa-miR-17-5p, hsa-miR-181b-2-3p, hsa-miR-181b-3p, hsa-miR-182-5p, hsa-miR-183-3p, hsa-miR-184, hsa-miR-185-5p,
hsa-miR-186-3p, hsa-miR-186-5p, hsa-miR-188-3p, hsa-miR-18a-3p, hsa-miR-190a-3p, hsa-miR-191-5p, hsa-miR-1910-3p, hsa-miR-1915-3p, hsa-miR-192-5p, hsa-miR-193b-3p, hsa-miR-193b-5p, hsa-miR-195-3p, hsa-miR-197-3p, hsa-miR-1976, hsa-miR-19a-3p, hsa-miR-19b-3p, hsa-miR-202-3p, hsa-miR-203a-3p, hsa-miR-204-5p, hsa-miR-205-3p, hsa-miR-206, hsa-miR-208a-5p, hsa-miR-208b-5p, hsa-miR-20a-5p, hsa-miR-20b-5p,
hsa-miR-211-3p, hsa-miR-211-5p, hsa-miR-2113, hsa-miR-218-5p, hsa-miR-221-5p, hsa-miR-222-5p, hsa-miR-223-3p, hsa-miR-223-5p, hsa-miR-224-5p, hsa-miR-2276-3p, hsa-miR-2277-3p, hsa-miR-2355-3p, hsa-miR-24-3p, hsa-miR-2467-3p, hsa-miR-25-3p, hsa-miR-2682-5p, hsa-miR-26a-1-3p, hsa-miR-26a-2-3p, hsa-miR-26a-5p, hsa-miR-26b-3p, hsa-miR-26b-5p, hsa-miR-296-5p, hsa-miR-297, hsa-miR-298, hsa-miR-29b-1-5p,
hsa-miR-301a-3p, hsa-miR-301b-3p, hsa-miR-302a-3p, hsa-miR-302b-3p, hsa-miR-302b-5p, hsa-miR-302c-3p, hsa-miR-302c-5p, hsa-miR-302d-3p, hsa-miR-302d-5p, hsa-miR-302e, hsa-miR-3064-5p, hsa-miR-3065-3p, hsa-miR-3065-5p, hsa-miR-30a-3p, hsa-miR-30a-5p, hsa-miR-30d-3p, hsa-miR-30e-3p, hsa-miR-31-3p, hsa-miR-3118, hsa-miR-3120-5p, hsa-miR-3121-3p, hsa-miR-3125, hsa-miR-3127-3p, hsa-miR-3133, hsa-miR-3135b,
hsa-miR-3140-5p, hsa-miR-3147, hsa-miR-3148, hsa-miR-3150b-3p, hsa-miR-3153, hsa-miR-3156-3p, hsa-miR-3163, hsa-miR-3164, hsa-miR-3167, hsa-miR-3175, hsa-miR-3177-5p, hsa-miR-3178, hsa-miR-3180-5p, hsa-miR-3182, hsa-miR-3183, hsa-miR-3185, hsa-miR-3187-3p, hsa-miR-3194-5p, hsa-miR-32-5p, hsa-miR-3201, hsa-miR-3202, hsa-miR-328-5p, hsa-miR-329-3p, hsa-miR-330-3p, hsa-miR-335-3p,
hsa-miR-335-5p, hsa-miR-339-5p, hsa-miR-33a-5p, hsa-miR-33b-3p, hsa-miR-34b-5p, hsa-miR-34c-5p, hsa-miR-3529-3p, hsa-miR-3614-5p, hsa-miR-3616-5p, hsa-miR-362-3p, hsa-miR-3620-3p, hsa-miR-3620-5p, hsa-miR-3622a-5p, hsa-miR-363-3p, hsa-miR-3646, hsa-miR-3651, hsa-miR-3652, hsa-miR-3659, hsa-miR-3661, hsa-miR-3663-5p, hsa-miR-3666, hsa-miR-3668, hsa-miR-367-3p, hsa-miR-367-5p, hsa-miR-3672,
hsa-miR-3678-3p, hsa-miR-3679-3p, hsa-miR-371a-5p, hsa-miR-371b-5p, hsa-miR-372-3p, hsa-miR-372-5p, hsa-miR-373-3p, hsa-miR-373-5p, hsa-miR-374a-3p, hsa-miR-374a-5p, hsa-miR-374b-5p, hsa-miR-377-5p, hsa-miR-378a-5p, hsa-miR-378c, hsa-miR-381-3p, hsa-miR-382-3p, hsa-miR-3908, hsa-miR-3914, hsa-miR-3916, hsa-miR-3924, hsa-miR-3926, hsa-miR-3928-3p, hsa-miR-3941, hsa-miR-3978, hsa-miR-411-5p,
hsa-miR-424-3p, hsa-miR-425-3p, hsa-miR-4252, hsa-miR-4257, hsa-miR-4263, hsa-miR-4264, hsa-miR-4265, hsa-miR-4267, hsa-miR-4269, hsa-miR-4270, hsa-miR-4276, hsa-miR-4279, hsa-miR-4282, hsa-miR-4284, hsa-miR-4285, hsa-miR-4287, hsa-miR-4295, hsa-miR-4296, hsa-miR-4306, hsa-miR-4307, hsa-miR-4311, hsa-miR-4312, hsa-miR-4313, hsa-miR-432-5p, hsa-miR-4322,
hsa-miR-4325, hsa-miR-4329, hsa-miR-433-3p, hsa-miR-433-5p, hsa-miR-4420, hsa-miR-4423-3p, hsa-miR-4423-5p, hsa-miR-4425, hsa-miR-4430, hsa-miR-4433a-5p, hsa-miR-4433b-5p, hsa-miR-4435, hsa-miR-4438, hsa-miR-4441, hsa-miR-4443, hsa-miR-4446-5p, hsa-miR-4452, hsa-miR-4454, hsa-miR-4455, hsa-miR-4458, hsa-miR-4469, hsa-miR-4473, hsa-miR-4476, hsa-miR-4479, hsa-miR-4482-3p,
hsa-miR-4484, hsa-miR-4488, hsa-miR-4492, hsa-miR-4498, hsa-miR-449c-5p, hsa-miR-4500, hsa-miR-4503, hsa-miR-4505, hsa-miR-4509, hsa-miR-4511, hsa-miR-4518, hsa-miR-4524a-3p, hsa-miR-4524b-3p, hsa-miR-4528, hsa-miR-454-3p, hsa-miR-455-3p, hsa-miR-4635, hsa-miR-4639-3p, hsa-miR-4640-3p, hsa-miR-4641, hsa-miR-4644, hsa-miR-4646-3p, hsa-miR-4652-3p, hsa-miR-4656, hsa-miR-4658,
hsa-miR-4659a-3p, hsa-miR-4659b-3p, hsa-miR-4660, hsa-miR-4662a-5p, hsa-miR-4667-3p, hsa-miR-4670-3p, hsa-miR-4671-3p, hsa-miR-4675, hsa-miR-4680-5p, hsa-miR-4685-3p, hsa-miR-4691-3p, hsa-miR-4691-5p, hsa-miR-4694-3p, hsa-miR-4697-3p, hsa-miR-4697-5p, hsa-miR-4698, hsa-miR-4701-5p, hsa-miR-4703-3p, hsa-miR-4713-5p, hsa-miR-4716-3p, hsa-miR-4716-5p, hsa-miR-4719, hsa-miR-4722-3p, hsa-miR-4723-3p, hsa-miR-4723-5p,
hsa-miR-4726-3p, hsa-miR-4731-5p, hsa-miR-4739, hsa-miR-4741, hsa-miR-4743-3p, hsa-miR-4744, hsa-miR-4745-3p, hsa-miR-4747-3p, hsa-miR-4753-3p, hsa-miR-4755-3p, hsa-miR-4756-5p, hsa-miR-4758-5p, hsa-miR-4764-3p, hsa-miR-4768-5p, hsa-miR-4770, hsa-miR-4778-3p, hsa-miR-4778-5p, hsa-miR-4779, hsa-miR-4780, hsa-miR-4781-3p, hsa-miR-4782-5p, hsa-miR-4784, hsa-miR-4789-5p, hsa-miR-4790-3p, hsa-miR-4793-5p,
hsa-miR-4795-3p, hsa-miR-4795-5p, hsa-miR-4797-3p, hsa-miR-4799-5p, hsa-miR-4804-5p, hsa-miR-488-3p, hsa-miR-494-3p, hsa-miR-497-3p, hsa-miR-5001-5p, hsa-miR-5003-3p, hsa-miR-5004-3p, hsa-miR-500a-5p, hsa-miR-500b-3p, hsa-miR-5010-3p, hsa-miR-5011-5p, hsa-miR-504-3p, hsa-miR-5089-5p, hsa-miR-509-3p, hsa-miR-511-3p, hsa-miR-512-3p, hsa-miR-515-3p, hsa-miR-515-5p, hsa-miR-516b-5p, hsa-miR-518a-5p, hsa-miR-5193,
hsa-miR-5197-5p, hsa-miR-519a-3p, hsa-miR-519b-3p, hsa-miR-519c-3p, hsa-miR-519d-3p, hsa-miR-519e-3p, hsa-miR-519e-5p, hsa-miR-520a-3p, hsa-miR-520a-5p, hsa-miR-520b-3p, hsa-miR-520c-3p, hsa-miR-520d-3p, hsa-miR-520d-5p, hsa-miR-520e-3p, hsa-miR-520f-3p, hsa-miR-520g-3p, hsa-miR-520h, hsa-miR-524-5p, hsa-miR-525-5p, hsa-miR-526b-3p, hsa-miR-527, hsa-miR-539-5p, hsa-miR-542-3p, hsa-miR-545-5p, hsa-miR-548aa,
hsa-miR-548ac, hsa-miR-548ae-3p, hsa-miR-548ag, hsa-miR-548ah-3p, hsa-miR-548ai, hsa-miR-548aj-3p, hsa-miR-548am-3p, hsa-miR-548an, hsa-miR-548ap-3p, hsa-miR-548aq-3p, hsa-miR-548az-5p, hsa-miR-548b-3p, hsa-miR-548ba, hsa-miR-548bb-3p, hsa-miR-548d-3p, hsa-miR-548e-5p, hsa-miR-548h-3p, hsa-miR-548j-3p, hsa-miR-548m, hsa-miR-548n, hsa-miR-548s, hsa-miR-548t-3p, hsa-miR-548t-5p, hsa-miR-548x-3p, hsa-miR-548z,
hsa-miR-550b-2-5p, hsa-miR-552-3p, hsa-miR-552-5p, hsa-miR-5580-3p, hsa-miR-5582-3p, hsa-miR-5584-5p, hsa-miR-5586-3p, hsa-miR-5586-5p, hsa-miR-5589-5p, hsa-miR-567, hsa-miR-5680, hsa-miR-5681a, hsa-miR-5689, hsa-miR-5692a, hsa-miR-5698, hsa-miR-570-5p, hsa-miR-5702, hsa-miR-5706, hsa-miR-5707, hsa-miR-573, hsa-miR-574-5p, hsa-miR-576-5p, hsa-miR-5787, hsa-miR-588, hsa-miR-603,
hsa-miR-604, hsa-miR-605-5p, hsa-miR-607, hsa-miR-6075, hsa-miR-6077, hsa-miR-6078, hsa-miR-6086, hsa-miR-6088, hsa-miR-6124, hsa-miR-6128, hsa-miR-613, hsa-miR-6131, hsa-miR-615-3p, hsa-miR-616-5p, hsa-miR-618, hsa-miR-619-5p, hsa-miR-623, hsa-miR-627-3p, hsa-miR-629-3p, hsa-miR-629-5p, hsa-miR-631, hsa-miR-647, hsa-miR-6499-3p, hsa-miR-6500-3p, hsa-miR-6501-3p,
hsa-miR-6501-5p, hsa-miR-6504-3p, hsa-miR-6504-5p, hsa-miR-6506-5p, hsa-miR-6507-3p, hsa-miR-651-3p, hsa-miR-6511a-3p, hsa-miR-6511a-5p, hsa-miR-6511b-3p, hsa-miR-6512-3p, hsa-miR-6515-3p, hsa-miR-6515-5p, hsa-miR-6516-5p, hsa-miR-652-3p, hsa-miR-652-5p, hsa-miR-653-3p, hsa-miR-654-3p, hsa-miR-660-3p, hsa-miR-665, hsa-miR-670-3p, hsa-miR-6715a-3p, hsa-miR-6715b-5p, hsa-miR-6720-5p, hsa-miR-6724-5p, hsa-miR-6727-3p,
hsa-miR-6731-3p, hsa-miR-6731-5p, hsa-miR-6733-5p, hsa-miR-6734-3p, hsa-miR-6736-3p, hsa-miR-6739-5p, hsa-miR-6741-3p, hsa-miR-6742-3p, hsa-miR-6744-5p, hsa-miR-6747-3p, hsa-miR-6748-5p, hsa-miR-6749-3p, hsa-miR-6754-5p, hsa-miR-6756-3p, hsa-miR-6758-3p, hsa-miR-6758-5p, hsa-miR-6759-5p, hsa-miR-676-3p, hsa-miR-6760-3p, hsa-miR-6762-3p, hsa-miR-6764-5p, hsa-miR-6767-3p, hsa-miR-6768-3p, hsa-miR-6769b-3p, hsa-miR-6773-5p,
hsa-miR-6775-3p, hsa-miR-6777-3p, hsa-miR-6778-3p, hsa-miR-6780b-3p, hsa-miR-6783-3p, hsa-miR-6784-3p, hsa-miR-6790-3p, hsa-miR-6790-5p, hsa-miR-6792-3p, hsa-miR-6792-5p, hsa-miR-6793-5p, hsa-miR-6794-5p, hsa-miR-6796-5p, hsa-miR-6802-3p, hsa-miR-6807-5p, hsa-miR-6808-5p, hsa-miR-6809-3p, hsa-miR-6812-3p, hsa-miR-6817-3p, hsa-miR-6818-5p, hsa-miR-6820-3p, hsa-miR-6821-3p, hsa-miR-6828-5p, hsa-miR-6829-5p, hsa-miR-6830-5p,
hsa-miR-6832-3p, hsa-miR-6833-3p, hsa-miR-6835-3p, hsa-miR-6838-3p, hsa-miR-6839-3p, hsa-miR-6840-3p, hsa-miR-6842-3p, hsa-miR-6843-3p, hsa-miR-6848-3p, hsa-miR-6849-3p, hsa-miR-6851-3p, hsa-miR-6852-5p, hsa-miR-6856-5p, hsa-miR-6859-5p, hsa-miR-6862-3p, hsa-miR-6864-3p, hsa-miR-6867-3p, hsa-miR-6867-5p, hsa-miR-6868-3p, hsa-miR-6870-5p, hsa-miR-6871-3p, hsa-miR-6873-3p, hsa-miR-6873-5p, hsa-miR-6875-3p, hsa-miR-6876-5p,
hsa-miR-6885-5p, hsa-miR-6887-3p, hsa-miR-6888-3p, hsa-miR-6890-3p, hsa-miR-6893-5p, hsa-miR-6894-5p, hsa-miR-7106-5p, hsa-miR-7110-3p, hsa-miR-7111-3p, hsa-miR-7111-5p, hsa-miR-7113-3p, hsa-miR-7150, hsa-miR-7151-3p, hsa-miR-7154-3p, hsa-miR-7159-3p, hsa-miR-744-3p, hsa-miR-7515, hsa-miR-758-3p, hsa-miR-762, hsa-miR-765, hsa-miR-766-3p, hsa-miR-766-5p, hsa-miR-7703, hsa-miR-7705, hsa-miR-7845-5p,
hsa-miR-7853-5p, hsa-miR-7976, hsa-miR-802, hsa-miR-8055, hsa-miR-8063, hsa-miR-8068, hsa-miR-8073, hsa-miR-8081, hsa-miR-8085, hsa-miR-8485, hsa-miR-873-3p, hsa-miR-875-3p, hsa-miR-876-5p, hsa-miR-885-3p, hsa-miR-888-5p, hsa-miR-892a, hsa-miR-92a-3p, hsa-miR-92b-3p, hsa-miR-93-5p, hsa-miR-935, hsa-miR-937-5p, hsa-miR-939-3p, hsa-miR-940, hsa-miR-943, hsa-miR-9500,
hsa-miR-96-5p, hsa-miR-98-3p, hsa-miR-98-5p

microRNA set: chloride transmembrane transport (GO:1902476)
